# phosphatase activator activity

Organism: Canis lupus familiaris
Source: Gene Ontology annotations
Aspect: molecular function
Evidence codes: IEA electronic annotation

Binds to and increases the activity of a phosphatase.

Genes annotated directly (2):
- PTPA (protein phosphatase 2 phosphatase activator): enables, IEA
- GTF2F1 (general transcription factor IIF subunit 1): enables, IEA

Further genes annotated to more specific terms (15):
- AMBRA1 (autophagy and beclin 1 regulator 1)
- B3GAT3 (beta-1,3-glucuronyltransferase 3)
- GNA12 (G protein subunit alpha 12)
- IGFBP3 (insulin like growth factor binding protein 3)
- LOC491791 (serine/threonine-protein phosphatase 4 regulatory subunit 3B-like)
- PHACTR4 (phosphatase and actin regulator 4)
- PPP1R15A (protein phosphatase 1 regulatory subunit 15A)
- PPP2R5A (protein phosphatase 2 regulatory subunit B'alpha)
- PPP2R5B (protein phosphatase 2 regulatory subunit B'beta)
- PPP2R5C (protein phosphatase 2 regulatory subunit B'gamma)
- PPP2R5D (protein phosphatase 2 regulatory subunit B'delta)
- PPP2R5E (protein phosphatase 2 regulatory subunit B'epsilon)
- PPP4R3A (protein phosphatase 4 regulatory subunit 3A)
- PPP4R3B (protein phosphatase 4 regulatory subunit 3B)
- VRK3 (VRK serine/threonine kinase 3)

Identifier: GO:0019211
Parent terms: is a enzyme activator activity; is a phosphatase regulator activity
Child terms with annotated genes: protein phosphatase activator activity (16)
